positive regulation of nitric oxide-cGMP mediated signal transduction
Rattus norvegicus, Gene Ontology annotations

Any process that increases the rate, frequency or extent of nitric oxide-cGMP mediated signal transduction.

Identifier: GO:0141150
Parent terms: is a regulation of nitric oxide-cGMP mediated signal transduction; is a positive regulation of intracellular signal transduction
Regulates: positively regulates nitric oxide-cGMP-mediated signaling
Aspect: biological process
Evidence codes: IDA direct assay; IEA electronic annotation; ISO sequence orthology; ISS sequence or structural similarity

Genes annotated directly (6):
- Ddah1 (dimethylarginine dimethylaminohydrolase 1): involved in, IEA; ISO
- Gucy1a1 (guanylate cyclase 1 soluble subunit alpha 1): acts upstream of or within, ISO
- Gucy1a2 (guanylate cyclase 1 soluble subunit alpha 2): acts upstream of or within, ISO
- Kdr (kinase insert domain receptor): acts upstream of or within, ISS; ISO
- Rln1 (relaxin 1): acts upstream of or within, IDA PMID:19073841; ISO
- Scarb1 (scavenger receptor class B, member 1): involved in, ISO
